Organism: Sus scrofa
Source: Gene Ontology annotations
Aspect: cellular component
Evidence codes: IBA biological aspect of ancestor; IEA electronic annotation

Genes annotated directly (2):
- CTPS1 (CTP synthase 1): is active in, IBA | located in, IEA
- CTPS2 (CTP synthase 2): is active in, IBA

GO term: cytoophidium
A filamentous, membrane-less subcellular structure composed primarily of polymerized metabolic enzymes, most notably cytidine triphosphate synthase (CTPS). Cytoophidia are evolutionarily conserved structures found across archaea, bacteria, and eukaryotes.
Identifier: GO:0097268
Parent terms: is a supramolecular fiber
